URI1 (URI1 prefoldin like chaperone)
Homo sapiens, TFLink, small-scale evidence

Targets (1):
- AR (androgen receptor): inferred by curator [TRRUST]; PMID 29087512, 21730289
